# histone H2A monoubiquitination

Organism: Homo sapiens
Source: miEAA, miRPathDB GO Biological process mature

microRNAs (26):
hsa-miR-548ae-5p hsa-miR-548o-5p hsa-miR-548ad-5p hsa-miR-548aq-5p hsa-miR-548bb-5p hsa-miR-548y hsa-miR-200c-3p hsa-miR-548w hsa-miR-559 hsa-miR-548am-5p hsa-miR-548ak hsa-miR-548j-5p hsa-miR-548as-5p hsa-miR-548au-5p hsa-miR-548ay-5p hsa-miR-548b-5p hsa-miR-548c-5p hsa-miR-200b-3p hsa-miR-548h-5p hsa-miR-548ab hsa-miR-548i hsa-miR-548d-5p hsa-miR-548a-5p hsa-miR-548ar-5p hsa-miR-493-3p
hsa-miR-548ap-5p
